Gene set: WNK2 IDG kinase ARCHS4 coexpression
Species: Homo sapiens
Database: Enrichr library ARCHS4 IDG Coexp
Set type: genes whose expression correlates most with the named gene across public RNA-seq samples
Resource: http://amp.pharm.mssm.edu/archs4

Genes (299):
PIP4K2B, KLC2, NCS1, CLSTN3, NFASC, ABCA2, TMEM63C, MAPT, NEURL1, MPRIP, ADCY1, NCOR2, RAB3A, CASKIN1, SCN1B, SPTBN4, DLG4, PRRC2A, BSN, SEMA6C, NDRG4, PPP2R2C, PLEKHG5, ZNF385B, NAV2,
AC138969.4, RAP1GAP, ATP2B3, CACNG7, SBF1, CELSR3, ADGRB2, PRRC2B, HRH3, DMPK, MROH1, IQSEC3, FAM219A, MAP3K10, CSNK1E, PNPLA7, CADM3, HHATL, DDN, NPTXR, FOXP4, BTBD2, NPDC1, KIF3C, PALM,
SLC12A5, KCNT1, DNM1, KIF5A, BCAM, LRTM2, MAPK8IP1, ARHGAP35, NLGN2, HDAC5, SRCIN1, SCAF1, CASTOR3P, RUNDC3A, INTS1, PLEKHH1, CTNND2, FARP1, MLXIP, WHRN, SMARCA4, LDB3, ARHGEF7, NFIC, CDK18,
CLSTN1, SH3GLB2, GRIN1, PACS2, GABBR1, PRR36, KCNQ2, DCTN1, SNPH, PI4KA, NGEF, STXBP1, RP5-1187M17.10, CTIF, NFIX, GRIK5, ASPNAT, MYH14, SCAMP5, PIP5K1C, CACNA1B, DLGAP3, AGAP3, ANKRD24, PTPRS,
SPTBN2, BRSK2, GALNT17, SLC8A2, CICP14, CDC42BPB, MAST2, RAI1, GNAO1, PACSIN1, RAB11FIP4, RABL6, RIMS4, TACC2, SLC22A23, DYNLL2, PLXNB1, PLEKHA6, TPPP, TSC2, TBC1D16, RAB6B, RTEL1-TNFRSF6B, ZC3H7B, EEF1A2,
MEGF8, GDI1, NPIPA1, B4GALNT4, RERE, SLC17A7, SLC4A3, SIPA1L3, SEZ6L2, PRR12, RALGDS, SGSM2, ARHGAP33, SORBS1, CACNB1, AFDN, DVL1, TTBK1, ZNF358, ELAVL3, PPFIA4, SLC6A7, MAPRE3, ATN1, SHANK2,
KALRN, SREBF2, TNPO2, ATP9A, WASH5P, CRTC1, PRRT2, SIN3B, SBK1, ANKRD13B, SEPTIN5, SYN2, NISCH, CACNA1H, KCNJ4, SEPTIN3, NYAP1, SYNPO, PSD, SLC22A17, UNC5A, KIFC2, KMT2B, NDRG2, OBSL1,
ARHGAP39, RP11-958N24.1, FAM131B, CBFA2T2, NEURL1B, ACO2, MGAT5B, JPH4, RP11-5A19.5, CELF3, HRC, EPN1, MAP4, CAMSAP3, ADCY5, PRUNE2, RIMS3, ABLIM2, HECTD4, SYT7, CEP170B, MYO18A, HERC2, PDZD4, SRRM2,
AGAP1, SHISA4, FAIM2, UNC13A, CIC, COBL, CELSR2, TEF, PPFIA3, KMT2D, SCRIB, NRXN2, LMTK2, WDR90, TMEM94, ADAM11, ACAP3, TLE2, MAPK8IP3, PHYHIP, ADGRL1, SYN1, MCF2L, ARVCF, SHANK3,
PTOV1, CPLX1, CACNA1A, ATP1A3, ULK1, RP11-1212A22.1, TOM1L2, B3GAT1, GPRIN1, TNRC18, NCAM1, LMTK3, LARGE1, SHC2, MICAL3, THRA, ARHGAP32, ATP2A2, ATP2B2, BRSK1, SRCAP, CPLX2, LTBP3, KIF1B, SLC6A17,
PTPRF, SLC25A29, KIF1A, CALM3, CASZ1, SPEG, MAPK8IP2, RBFOX1, HMCN2, MDGA1, CHD5, SPTAN1, DOP1B, JPH3, IGSF9B, MTCL2, DIRAS1, OBSCN, LYNX1, DAB2IP, SLC25A23, SYP, JAG2, SYNGAP1, ARHGEF25,
NUMA1, STMN3, CLIP3, SPON2, ARHGEF10L, SNCB, KCNJ9, APLP1, PKD1P1, NCDN, ZNF704, FXYD1, CCDC85C, PRKCZ, FBRSL1, PKD1P6, RAB11FIP3, SV2A, MTSS2, EPB41L1, ZMIZ2, TMEM59L, CAMK2B, DUSP8
